Gene list: hsa-miR-99b
Species: Homo sapiens
Database: Harmonizome dataset TargetScan Predicted Nonconserved microRNA Targets
Link: http://www.targetscan.org/cgi-bin/targetscan/vert_70/targetscan.cgi?mirg=hsa-miR-99b
Set type: microRNA
Association: target gene-microRNA associations predicted using nonconserved miRNA seed sequences
Measurement: association by computational motif search

Genes (19):
PTGR3 TARDBP VNN1 TMPRSS13 SRSF3 ATP11C PCSK9 IFT70A RNF144B ZNF483 RAP1B FKBP5 GET4 ZNF19 ALG13 C5orf22 ZNF845 PNLIPRP3 RASGRP3
